Organism: Homo sapiens
Source: miEAA, GO Annotations indirect mature

microRNAs (35):
hsa-miR-6829-3p hsa-miR-587 hsa-miR-3144-5p hsa-miR-335-5p hsa-miR-29a-3p hsa-miR-3649 hsa-miR-1304-3p hsa-miR-10a-5p hsa-miR-504-5p hsa-miR-1229-3p hsa-miR-92a-3p hsa-miR-4742-5p hsa-miR-16-5p hsa-miR-5699-5p hsa-miR-10b-5p hsa-miR-6872-3p hsa-miR-4758-3p hsa-miR-222-3p hsa-miR-215-5p hsa-miR-192-5p hsa-miR-492 hsa-miR-660-3p hsa-miR-6791-3p hsa-miR-324-3p hsa-miR-1913
hsa-miR-221-3p hsa-miR-6849-3p hsa-miR-486-5p hsa-miR-3189-5p hsa-miR-103a-3p hsa-miR-218-5p hsa-miR-3149 hsa-miR-5193 hsa-miR-4438 hsa-miR-484

microRNA set: apical cortex (GO:0045179)
